Organism: Xenopus tropicalis
Source: Alliance of Genome Resources disease annotations
Evidence codes: IEA electronic annotation

Associated genes (2):
- mgat2 (mannosyl (alpha-1,6-)-glycoprotein beta-1,2-N-acetylglucosaminyltransferase): implicated via orthology, IEA based on MGAT2 (Hsa), Mgat2 (Mmu)
- mgat2l (alpha-1,6-mannosyl-glycoprotein 2-beta-N-acetylglucosaminyltransferase like): implicated via orthology, IEA based on MGAT2 (Hsa), Mgat2 (Mmu)

Disease: congenital disorder of glycosylation type IIa
A congenital disorder of glycosylation type II that has material basis in an autosomal recessive mutation of the MGAT2 gene on chromosome 14q21.3.
Identifier: DOID:0070253
Synonyms: Alkuraya syndrome; carbohydrate-deficient glycoprotein syndrome, type 2; carbohydrate-deficient glycoprotein syndrome, type II; CDG2A; CDG IIA; CDGIIA
Parent terms: is a congenital disorder of glycosylation type II; is a autosomal recessive disease; is a Metabolic Bone Diseases
